Chondrosarcoma
Homo sapiens, Harmonizome dataset DisGeNET Gene-Disease Associations

A slowly growing malignant neoplasm derived from cartilage cells, occurring most frequently in pelvic bones or near the ends of long bones, in middle-aged and old people. Most chondrosarcomas arise de novo, but some may develop in a preexisting benign cartilaginous lesion or in patients with ENCHONDROMATOSIS. (Stedman, 25th ed). A malignant mesenchymal tumor arising from cartilage-forming tissues involving the bones. It affects middle-aged to elderly adults, and the pelvic bones, ribs, shoulder girdle, and long bones are the most common sites of involvement. Most chondrosarcomas arise de novo, but some may develop in a preexisting benign cartilaginous lesion. (Experimental Factor Ontology, EFO_0000333)

Link: https://www.disgenet.org/browser/0/1/0/C0855012
Set type: disease
Association: gene-disease associations curated from genetic association studies
Measurement: genetic association by data aggregation from genome-wide association and other genetic association studies

Genes (350):
RAB11FIP3, COMMD3-BMI1, CYCS, ACVR1, PRNP, VEGFA, PIK3CG, NAMPT, CDK4, RNF19A, MAPK1, POSTN, H3-3B, CDC25A, MAGEA4, CLU, APOBEC3B, ADIPOR2, PEG10, IGF1, CASP7, CD68, CREBRF, AKT1, MT-CO2,
OSCP1, PDCD1, PRMT1, SPHK2, RUNX3, NR4A3, DRD3, MMP9, MMP7, HSP90AA1, MMP14, ITGB3, SPHK1, IRF5, EPHA1, PTH, SMARCB1, TIMP2, LEP, PTHLH, TRAF4, SOX9, CXCL12, HMGB1, COL2A1,
TIMP3, MMP28, ENG, CASP3, NAPRT, IHH, HS3ST1, S100B, IL1B, H3-3A, AHCY, IGFBP3, PLAU, GPBAR1, SDC2, EPHB2, TGFB1, AHSA1, TFPI, SLC12A9, PARP1, MMP1, SLC12A3, TNFSF10, RIPK1,
PRKAA1, FN1, LDHA, TGFB2, ESRRB, SFRP5, BAG3, BDNF, PLAGL1, C4BPA, VCAM1, EWSR1, CCN4, IL6, HSPG2, BMPR2, CXCR4, ITM2B, MID1, KMT2A, MTOR, SOCS3, HLCS, DAXX, UCP2,
PPFIBP1, BMI1, IFT88, ELSPBP1, ADAMTS3, CCN6, GDE1, MMP12, AIRE, MMP2, MATN3, BMP7, NCOA2, NHERF1, VPS51, PRKAA2, CA11, TMSB4X, RAF1, ADAM15, SH2B2, ANXA5, IDH2, SLC2A10, TBX3,
MTAP, UVRAG, TNC, PIK3CA, FOXA1, MYC, MMP13, ARHGAP24, FGFR3, DKK1, IL11, CLCN3, SFTPC, ITGAV, CTAG1B, SLC25A16, DCN, MUC5B, STAT3, PTGS2, RARG, CSAG3, CCL11, AHSG, RPE65,
BCL2, RB1, ADIPOQ, SERPINE1, S100A1, BECN1, TCF7, ABCB6, TNFSF11, XIAP, FERMT2, IL1A, TUBA1B, VHL, RRAD, CXCL8, MKI67, TUBB3, GRAP2, HDAC7, PTGER1, COL11A2, ADAM8, VCAN, HDC,
CCK, SRC, TAF15, CDKN2B, TFEB, PIK3CD, IFI16, MUC16, ACVR2A, GPC3, BMP6, KDM6B, PTH1R, MIB1, PTCH1, EGFR, TGFB3, VEGFC, ANGPT2, PTEN, CCR7, GLS, ANGPT1, RETN, SATB2,
UCP3, ADAMTS16, SRGAP2, GFAP, MDM2, MIF, ACTB, HEY1, SIX3, ABCB1, PDCD5, TERT, NFATC2, FGFR2, HDAC6, MTHFR, GFM1, TUSC3, PLK1, PPP1R11, CCN3, HBP1, CTSK, ADIPOR1, BCOR,
CCL5, MYOG, KLK3, MMP3, EDIL3, TLR6, KIT, PRDX2, ADAMTSL1, AREG, EXT2, FGFR1, MFAP1, EZH2, GDNF, AMACR, TET1, CCND1, TAFAZZIN, DNER, CDKN2A, MET, ATR, CD24, LBH,
LATS1, PIK3CB, ATG12, CDS1, SMO, INHBA, TIMP1, BMP2, PDGFRB, SESN2, EXT1, EDN1, PPARG, INSM1, ALX1, MAP2, KDM6A, TP53, ICAM1, RNASE3, CDKN1A, HIF1A, APRT, PRKAB1, ACAN,
TNF, CCNA2, SMAD1, HMGA2, CHN1, TP53BP1, ERBB2, LRCH1, GLB1, SMUG1, DCPS, HGF, CTAG1A, CD274, TM7SF2, ADAMTS2, TP63, ESR1, MAP1LC3B, CDK2, NRAS, JUNB, MBD2, RUNX2, YAP1,
AGER, CD44, MAPK14, KDM1A, POLDIP2, TNFRSF11A, CSPG4, AMBP, COL1A2, WIF1, CHEK1, TFG, PDPN, TP73, ZBTB7A, CDKN1C, CIP2A, GLI1, TLR1, PDCD1LG2, DISC1, CSAG2, PDGFA, CTNNB1, SPP1,
COL4A5, CD6, BCL2L1, IDH1, TOB1, SIRT1, MAPK3, CARD14, IL10, EFNA5, GLI2, CSAG1, CCR5, ETV5, BRD4, ADAMTS4, CD276, EPAS1, CRK, AIMP2, CKAP4, CCN2, SOX4, COMP, CNMD
